Organism: Homo sapiens
Source: ChEA3 tissue library, fibroblast
Content: genes co-expressed with the factor in samples of this tissue

Co-expressed genes (300):
BCAS2, HAT1, HAUS1, PSMD12, GLO1, SRP9, VRK1, NT5C3A, USP1, HSPA14, GMNN, RBBP8, SRSF3, RP11-108F13.2, CENPK, PTGES3, IFNA8, RNF138, LSM8, GOLT1B, LIN9, RP11-152F13.10, FANCL, NAA15, MTCO1P5,
RPS6KB1, CWF19L1, METTL5, NAE1, GTF2H2, ALG10B, ABCE1, SUB1, PPP2R3C, CTD-2535L24.2, DDIAS, HMGN2P20, HNRNPH1, MIS12, CCT8, RP11-325E14.2, GTF2H2C_2, YWHAZ, RP11-2C24.5, TRAPPC6B, PCNA, TFAM, PCNPP4, SLF1, ORC3,
MMADHC, TXNDC9, RBBP4, NBN, MAGOHB, IMMP1L, PHF6, UTP18, YEATS4, USP16, CENPC, RAD51AP1, TMEM209, GGCT, IFT88, TIMM17A, SMN2, OSTC, GPR180, PSMA3, ATL2, PSMA1, HNRNPDL, KATNBL1, DPY30,
HDAC2, DENR, BZW1, CASP8AP2, EXO1, PTCD2P1, CEP57L1, PUM3, CYCS, DCK, RFC4, RP11-572P18.1, DNAJC25-GNG10, TIPE2, LARP4, HSPA8P14, MRPS35, H2AZ1, SNRNP40, RNF138P1, MCM10, CENPQ, CALM2, SRPK1, TRIAP1,
RPL5, ARF4, EAF2, AC066615.1, SLC25A5, UCHL5, NUDT15, NAA50, SRSF7, RPE, UBLCP1, BRIP1, CCDC43, AOAH, RWDD3, NUDCD1, RFC3, ITGB3BP, IFT25, MRPL1, CNEP1R1, GTF3C6, TMSB15B, RNF2, DBF4,
EIF4E, PSMA4, UBE2B, TMEM33, BCLAF1, RMI1, AL137860.1, EEF1E1, AC109829.2, EIF3M, SRSF10, RAD17, HAUS6, CEP15, ALG10, TPRKB, DCUN1D5, NPM1, XRCC2, GS1-531I17.3, VRK2, SF3B6, IMPA1, LBR, HMGB1,
VBP1, RANP2, RP11-368N21.1, SNRPE, DONSON, GPN3, PAK1IP1, NEIL3, CAPZA2, PRPS2, PRIM2, COPS3, MELK, ORC5, MRPL15, CAPZA1, PSMC6, HTR3B, AASDHPPT, YAE1, PSMG2, C4orf46, MCTS1, UBE2V2, SEC61G,
DYNLT1, DCAF13, FBXO5, DEPDC1, DFFA, SPCS2, HDIP1, PLGRKT, TASL, BCCIP, ETNPPL, EXOSC9, DEPDC4, TMTC3, CBFB, CEP57, DTL, PSMG1, EED, SUGT1, CCDC18, ZMYM1, LIN7C, CCNE2, LYRM1,
PARP2, NUP35, SHLD2, PRDX3, RAP1B, GINS1, TTC27, ZNF670, CNIH4, MORF4L2, BTF3L4, OTUD6B, CHCHD3, CYP46A1, RFC2, NDUFB3, POLE2, SRFBP1, CEP44, TCEA1, CYRIB, DARS2, UBE2T, MRPL39, SYCP1,
GNG5, EIF2S1, SSR3, FANCM, RAB28, HPF1, CCDC117, MOSPD1, PCMT1, SMC2, SLC25A21, AGMO, DNTTIP2, RP11-203I2.2, ZUP1, SUV39H2, PSMD14, RAN, NDUFAB1, LSM5, PPIL4, LDHB, MRPS28, PPAT, GINS3,
RP11-217O12.1, PARPBP, TMEM170A, COPS8, MARCHF7, CENPL, MRPL42, GTPBP10, GLRX2, GTSF1, TMEM230, BCAP29, MBIP, CCDC138, C1orf56, NDUFV2P1, SLC35D4, MTHFD2, ASB4, PPA1, UBE2D3, MOB1A, CSE1L, NDUFAF4, C3orf38,
SIDT1, RBM45, FRG1, RRM1, ARHGAP15, EIF2S3, SASS6, RGS7, RP11-80H18.3, TIMM21, NAP1L1, PITPNB, RIMOC1, RO60, SRP54, RP11-705C15.2, NDUFAF6, ECHDC1, NIFK, GGH, EXOSC8, SEPTIN7, RNFT1, LINC03124, HSPE1P11

Transcription factor: PCGF6 (polycomb group ring finger 6)
